# miR 509 3p alteration of YAP1 ECM axis

Organism: Homo sapiens
Source: Harmonizome dataset WikiPathways Pathways 2024
Set type: pathway
Association: protein-pathway associations from curated pathways
Measurement: association by literature curation

Genes (17):
BCAR1, COL1A1, COL3A1, COL5A1, EDNRA, FN1, GPC6, PBX3, SNAI2, SPARC, TEAD1, TEAD2, TEAD3, TEAD4, THBS2, TWIST1, YAP1

Link: https://www.wikipathways.org/pathways/WP3967.html
